Organism: Homo sapiens
Source: Enrichr library DisGeNET
Set type: genes associated with a disease
Resource: https://www.disgenet.org

Genes (14):
MOAP1, EIF4G2, HNRNPA2B1, DNAH8, GEMIN4, VCP, APOE, CFDP1, NF1, MASP1, LAMP2, PSMD2, TARDBP, HNRNPA1

Gene set: INCLUSION BODY MYOPATHY WITH EARLY-ONSET PAGET DISEASE AND FRONTOTEMPORAL DEMENTIA
